Organism: Mus musculus
Source: Enrichr library MGI Mammalian Phenotype Level 4 2024
Set type: genes associated with a phenotype
Resource: http://www.informatics.jax.org/

Genes (11):
Htt, Fktn, Apex1, Rad51, Chd1, Gata6, Wee1, Exosc1, Bmpr1a, Dido1, Tpt1

Set: Increased Embryonic Epiblast Cell Apoptosis MP:0011191
